Organism: Caenorhabditis elegans
Source: WormEnrichr library GO Biological Process AutoRIF
Set type: genes linked to the term through PubMed papers that mention both

Genes (20):
brc-1, brd-1, col-99, ddr-1, ddr-2, dma-1, dpy-28, F46C5.9, hpo-30, hrde-1, htp-3, lig-4, pmk-1, rad-51, set-25, set-32, skn-1, tiam-1, unc-25, wapl-1

Gene set: establishment or maintenance of epithelial cell apical/basal polarity (GO:0045197)
